GO term: positive regulation of MAPK cascade
Species: Candida tropicalis MYA-3404
Database: Gene Ontology annotations
Description: Any process that activates or increases the frequency, rate or extent of signal transduction mediated by the MAPK cascade.
Identifier: GO:0043410
Synonyms: positive regulation of MAP kinase cascade; positive regulation of MAP kinase kinase kinase cascade; positive regulation of MAPKKK cascade; positive regulation of mitogen activated protein kinase kinase kinase cascade; positive regulation of mitogen-activated protein kinase cascade; positive regulation of mitogen-activated protein kinase kinase kinase cascade
Parent terms: is a regulation of MAPK cascade; is a positive regulation of intracellular signal transduction
Regulates: positively regulates MAPK cascade
Aspect: biological process
Evidence codes: IEA electronic annotation

Genes annotated directly (1):
- MSB2 (Msb2p): acts upstream of or within, IEA
